Organism: Xenopus laevis
Source: Alliance of Genome Resources disease annotations
Evidence codes: IEA electronic annotation

Associated genes (2):
- map3k7.L (mitogen-activated protein kinase kinase kinase 7 L homeolog): implicated via orthology, IEA based on MAP3K7 (Hsa)
- map3k7.S (mitogen-activated protein kinase kinase kinase 7 S homeolog): implicated via orthology, IEA based on MAP3K7 (Hsa)

Disease: mitral valve insufficiency
Backflow of blood from the LEFT VENTRICLE into the LEFT ATRIUM due to imperfect closure of the MITRAL VALVE. This can lead to mitral valve regurgitation.
Identifier: DOID:11502
Synonyms: congenital insufficiency of mitral valve; congenital mitral insufficiency; congenital mitral malformation; congenital mitral regurgitation; mitral incompetence; mitral insufficiency
Parent terms: is a mitral valve disease
